Organism: Homo sapiens
Source: ChEA3 tissue library, prostate
Content: genes co-expressed with the factor in samples of this tissue

Co-expressed genes (300):
CYS1, SYNPO, FZD7, RFTN1, ZBTB47, HAAO, DZIP1L, CNRIP1, FLNC, ANTXR1, ZFYVE28, FBLN7, SLC6A1, PLB1, TCF7L1, OXER1, AMT, DYSF, HTRA3, TTC31, WIPF1, EMILIN1, SIX2, SH3RF3, CCDC142,
ANKRD53, SEMA4C, ADCY5, CHN1, ZAP70, EVC2, CCR5, FGFR1, CXCR2P1, COLQ, CLEC4F, SLC23A3, ARHGEF33, SYN2, GPR17, MRAS, MGLL, MYO7B, BOC, PDCD1, ESPNL, VIT, HDAC4, MATN3, CYP26B1,
SPEG, ZKSCAN7, CNTNAP1, RP11-694I15.7, ARHGEF17, PDGFRB, FTOP1, PID1, IQSEC1, FGD5, RFX8, NAGK, NRP2, TACR1, TRAPPC12, LIMS2, CTDSP1, FBXO17, SORBS3, ELN, KCNIP3, CAPN10, PDLIM7, HOXD3, FCRLA,
LIX1L, PLXND1, TLN1, CRACDL, MXRA7, RUSC2, M1AP, TIMP2, CAND2, SYDE1, CD34, CDK15, TRANK1, KIRREL1, LTBP4, GPR55, KIAA1755, ECEL1, PFN4, GPR45, ASPRV1, DOK1, OBSL1, LRRN2, MPZ,
VAX2, TNXB, FAHD2CP, ABCG5, COL4A4, COL16A1, FAM78B, CX3CR1, FLNA, ELMOD3, GJC2, OSR1, HOXD1, ICOS, CCR3, MFSD2B, NDNF, BST1, INPP4A, SNTG2, ITGA9, ADCY3, HYAL1, PITPNM2, POMC,
LMCD1, CACNA2D2, PLSCR4, KIF26B, LYG1, PRRX1, ADGRF3, PKDCC, AMOTL2, DLC1, CRYBA2, STAT4, ATP1B2, FAHD2B, RPRM, ST3GAL2, HECW1, UCN, CYBRD1, PRSS50, HMGB1P3, UBA7, PJVK, NLRC4, DRC1,
AC097359.2, ADAM33, CATSPERE, RPSAP18, GALM, SLAMF1, NRROS, TTC21A, FAT4, KIAA1614, FLT4, COL3A1, AHSA2P, CSDC2, TNS1, CCRL2, LY75, STAB1, PRKCA, IL18R1, COL5A2, CD207, NRADDP, MAP10, ST3GAL5,
PI4KAP2, KCNH1, SNX25P1, CDK4P1, SPTBN1, ARHGAP30, MEF2D, DENND3, COL18A1, DPT, HMGB1P31, KCNK2, ZPBP2, CIMIP2C, RP11-348H3.2, D2HGDH, SEMA5B, NDUFAF4P3, FASLG, PALM, SLC4A5, ADPRH, SLIT2, ARHGAP25, ZNF423,
SLCO4C1, TWIST2, ZIC4, RUFY4, CCR2, COL6A3, HECW2, EPAS1, KSR1, TNN, CPZ, PODN, RP11-401N16.2, AC008074.5, CPNE5, APBB2, RP13-512J5.1, XXCOS-LUCA11.5, PCOLCE2, IHO1, MTND5P25, RADIL, KLHL29, ADAMTSL2, FMO3,
CHRD, KANK2, CFH, STIMATE-MUSTN1, MRPS18AP1, OR7E91P, TMEM198, KLHDC8A, FKBP7, HOXD4, ADGRA2, CEP68, QTMAN, LBX2, FAHD2A, CHST13, AC006011.4, COLGALT2, ATOH8, SERPINB9, PRELP, CTIF, KANSL3, GRM2, RBM43,
DAAM2, CD247, ZCWPW2, FBLN1, RP11-111H13.1, MITF, ABTB1, SLC12A4, CIB4, ANKMY1, MAP3K19, SOD3, CCR1, PEAR1, DENND2A, AC125238.3, PCDH18, LRP1, KRT8P15, ENPP6, SEMA6C, NUMBL, AEBP1, C1GALT1C1L, HOXD9,
DGKD, EFHD1, NONOP2, AC007040.11, RABL2A, PLEKHH2, GCKR, FNBP1, CSF1R, PLCL2, IL18RAP, TAF7L, PTPN14, RIN3, SSC5D, COL4A3, RP11-724O16.1, PTGIS, AC093162.5, DGKG, RP11-488L18.3, OR2W3, GPC1, SLIT3, FBXL7

Transcription factor: GLI2 (GLI family zinc finger 2)
